Phenotype: Abnormal abdominal wall morphology
Species: Homo sapiens
Database: Human Phenotype Ontology gene annotations
Description: The presence of any abnormality affecting the abdominal wall.
Identifier: HP:0004298
Synonyms: Abnormality of external features of the abdomen; Abnormality of the abdominal wall
Parent terms: is a Abnormality of the digestive system
Child terms with annotated genes: Abnormal umbilicus morphology (336); Prune belly (4); Abdominal wall defect (549); Abnormal morphology of the abdominal musculature (61); Redundant umbilical skin (2); Exstrophy (7)
Further genes annotated only to more specific terms: 577

Genes with this phenotype in their diseases (9):
- APC (APC regulator of Wnt signaling pathway): Desmoid tumor (ORPHA:873, very frequent)
- B3GAT3 (beta-1,3-glucuronyltransferase 3): Larsen-like syndrome, B3GAT3 type (OMIM:245600)
- CHST3 (carbohydrate sulfotransferase 3): Larsen-like syndrome, B3GAT3 type (OMIM:245600)
- CTNNB1 (catenin beta 1): Desmoid tumor (ORPHA:873, very frequent)
- HLA-DQA1 (major histocompatibility complex, class II, DQ alpha 1): celiac disease (OMIM:212750)
- HLA-DQB1 (major histocompatibility complex, class II, DQ beta 1): celiac disease (OMIM:212750)
- MASP1 (MBL associated serine protease 1): 3MC syndrome 1 (OMIM:257920)
- STS (steroid sulfatase): Syndromic recessive X-linked ichthyosis (ORPHA:281090, occasional)
- USP9X (ubiquitin specific peptidase 9 X-linked): X-linked female restricted facial dysmorphism-short stature-choanal atresia-intellectual disability (ORPHA:480880, occasional)
